SW579
Homo sapiens, Enrichr library DepMap CRISPR GeneDependency CellLines 2023

Set type: genes whose CRISPR knockout reduces the fitness of a cancer cell line
Resource: https://depmap.org/

Genes (401):
NUP188 SUPT20H XPO4 ZMYND8 WASF2 CYB561 GPX8 PLCG1 DHX29 SMIM7 YIPF6 SUPT7L PPP2R2A DPM2 REM1 SYCE2 TEAD1 BRK1 CMIP IPO5 CIRSR EIF5B CNIH4 IFNL3 TAF5L
SEC62 MYBL2 MBTPS2 ASS1 MBNL1 VPS53 OPHN1 KIF18B VPS52 NCKAP1 ARHGAP11A SOS1 RNF31 UBR5 THOC6 BECN1 DMTF1 ENDOG PRKACA LIN54 YEATS2 C3orf38 CEPT1 EGLN1 UBE2K
GOT2 MAPK1 MZT2A SMPD4 JUN MEIOC MYO9B MTFMT ARPC2 TNPO1 PRDX2 CDK5RAP3 H2AC25 SPATA31A7 LSM12 CDIN1 OTUD5 PTTG1 HAP1 LENG1 IRAG2 H2AC21 NSMCE1 EEFSEC CAPRIN1
ITGB5 KRTAP9-6 BAP1 DIPK2B ZNF217 TSC22D2 GJA3 ATRX SETD2 EIF5AL1 CTDNEP1 WAC ZNF468 SPAG5 FBXW9 TIPARP TRIP13 RBM10 G3BP1 ADAT3 ELAVL1 SEPSECS TMEM185B KLF16 GET1
ZFC3H1 COMMD5 SLC35B2 HECTD1 GTF3C6 RBM27 PTMS CYP4F11 MED23 DUXA NGLY1 UBA5 INHBE BLTP2 RGP1 WDR73 CBFB SAR1A OST4 PRKAR1A RSAD1 TIPRL CKAP2L RCOR1 SURF4
SVBP COG2 REV3L KLF2 LRCH3 MANF DNAI7 FAF2 WDR44 NKAPD1 EAF1 SETDB1 NFE2L2 ALG6 SHOC2 EFNB1 RIN1 SIGLEC11 PQBP1 DHX30 FAHD2B SMIM3 MSN STIP1 ITGAV
STN1 JUNB TADA3 NUP58 LCMT1 ALG10B CREBBP DDA1 CD164 UNG CPAMD8 BRAT1 LLPH UBE2G2 MED13L KDM5C KCNJ9 C19orf25 CACYBP CASC3 E2F3 CITED4 APH1A CHTOP DNASE2
PDCD5 DPM3 POM121 CTC1 CHCHD5 AUP1 SSX5 MUS81 SCYL1 MAN2B1 ZFAND5 LST1 ODR4 TRAPPC13 ATXN10 ALG8 JTB SREBF1 KPNA2 C9orf78 CHCHD3 TWIST2 AKAP8L TADA1 PITRM1
ALDOC MON2 RANBP1 KAT2A PLEKHM1 ENO1 NME2 NAF1 LASP1 KRAS PEAK3 TADA2B DOLK NUP35 RBM33 NSMCE4A PDGFRA CDK6 HEATR3 NAA38 VPS54 DROSHA CARM1 DAND5 COP1
RAF1 BOLA3 GOLGA7 KIF22 STARD8 SCFD2 DERL2 BGLAP ZEB1 RAD23A LMNA HEXIM1 EPOP UFC1 PARN HNRNPD EP300 CPSF7 RPRD1B DICER1 SCG5 LARP4 UFM1 GSX2 EPCAM
ARL4D EXT1 H3C11 HSD17B12 FOSL1 ZC3H13 IGLON5 CYP4F2 SLIRP INTS10 PDCL3 RPP25L MED19 OR7C2 HSD3B1 TADA2A MED24 ALG5 WWTR1 SLF2 NPB DDN RICTOR COG4 GPI
SNAI1 POLR1G TAF6L HAPSTR1 HSF1 ACACA OXSM NSMCE2 TAF1D MYCBPAP TXNRD1 SCNM1 TRIM61 NASP TECR MAST1 LARP1 C18ORF21 ATP5MG ACSF2 FOXC2 H2AC7 C1D XYLT2 UFL1
SPMAP1 VPS36 MARK2 C17orf58 TEFM DNLZ MCMBP ZZZ3 CXCL2 CNIH1 CDK13 METTL15 PRCC RPL41 H4C1 SOWAHC KDM8 NFKBIE EMC1 COIL TFAP4 NUDT16L1 MED10 PRDM10 CDC25B
SDF2 SNRNP48 CSH2 FERMT2 KPNA4 FAM50A HNRNPF SMARCA4 PIK3R4 RUNX2 BRPF1 UFSP2 ARF1 SLC25A38 VTI1B TMEM41B LARP6 ACSL3 RFX1 NIPBL ATP2B1 MT1G STUB1 ACTR5 ILK
CTNNB1 ATP13A1 DDX39A PSTK TSEN34 IDH3A METTL1 RELA DERL1 NFATC2IP TXNDC9 SPCS1 AKIRIN1 PJA1 VCPIP1 PKN2 BCAT1 SMG8 KRTAP4-3 FAM229A PRRX1 KCTD10 EPN3 CDS2 ATP2C1
KRT33A TEN1 SOX5 MBTD1 TIMM17A XKR7 UBE2A FGFR1 TRAPPC2L LIMD2 KIAA1143 LTB4R YTHDF2 PIK3CA SMARCD1 ANKRD52 PTGES3 VAT1 CCDC142 PNISR PRKRIP1 C1orf122 MARCHF9 PPP1R1A PI4KB
RNF40
